# PMC3904823-pone.0084611.s008.docx-0-DOX On MCF7 47 - UP 1

Organism: Homo sapiens
Source: Enrichr library Rummagene signatures
Set type: gene sets mined from supplementary tables of open-access papers
Resource: https://rummagene.com/

Labelled up (54):
- ACTA2 (actin alpha 2, smooth muscle)
- ALDH3B2 (aldehyde dehydrogenase 3 family member B2)
- APOD (apolipoprotein D)
- BASP1 (brain abundant membrane attached signal protein 1)
- C1QTNF6 (C1q and TNF related 6)
- CD36 (CD36 molecule (CD36 blood group))
- CDKN1A (cyclin dependent kinase inhibitor 1A)
- CEACAM1 (CEA cell adhesion molecule 1)
- CEACAM5 (CEA cell adhesion molecule 5)
- CEACAM6 (CEA cell adhesion molecule 6)
- CEACAM7 (CEA cell adhesion molecule 7)
- CTSD (cathepsin D)
- CTSH (cathepsin H)
- CTSL (cathepsin L)
- CTSV (cathepsin V)
- CYB5R1 (cytochrome b5 reductase 1)
- DHRS2 (dehydrogenase/reductase 2)
- DUSP3 (dual specificity phosphatase 3)
- EPAS1 (endothelial PAS domain protein 1)
- FGD3 (FYVE, RhoGEF and PH domain containing 3)
- G6PD (glucose-6-phosphate dehydrogenase)
- GDF15 (growth differentiation factor 15)
- GNS (glucosamine (N-acetyl)-6-sulfatase)
- HSPB8 (heat shock protein family B (small) member 8)
- ID3 (inhibitor of DNA binding 3)
- IFI27 (interferon alpha inducible protein 27)
- IFI27L1 (interferon alpha inducible protein 27 like 1)
- IFI27L2 (interferon alpha inducible protein 27 like 2)
- ISG15 (ISG15 ubiquitin like modifier)
- LXN (latexin)
- MAGED1 (MAGE family member D1)
- MYLIP (myosin regulatory light chain interacting protein)
- PPT1 (palmitoyl-protein thioesterase 1)
- PSAP (prosaposin)
- PSG1 (pregnancy specific beta-1-glycoprotein 1)
- PSG3 (pregnancy specific beta-1-glycoprotein 3)
- PSG4 (pregnancy specific beta-1-glycoprotein 4)
- PSG6 (pregnancy specific beta-1-glycoprotein 6)
- PSG7 (pregnancy specific beta-1-glycoprotein 7)
- PSG8 (pregnancy specific beta-1-glycoprotein 8)
- PSG9 (pregnancy specific beta-1-glycoprotein 9)
- QPRT (quinolinate phosphoribosyltransferase)
- RABAC1 (Rab acceptor 1)
- RASD1 (ras related dexamethasone induced 1)
- RFTN1 (raftlin, lipid raft linker 1)
- SERPINA3 (serpin family A member 3)
- SERPINA5 (serpin family A member 5)
- ST3GAL1 (ST3 beta-galactoside alpha-2,3-sialyltransferase 1)
- STAT1 (signal transducer and activator of transcription 1)
- STOM (stomatin)
- TENT5A (terminal nucleotidyltransferase 5A)
- TFPI (tissue factor pathway inhibitor)
- TGFBI (transforming growth factor beta induced)
- TSC22D3 (TSC22 domain family member 3)

Study: PMC3904823
